KI polyomavirus large T antigen
Homo sapiens, Enrichr library Virus-Host PPI P-HIPSTer 2020

Set type: human proteins that interact, or are predicted to interact, with a virus or viral protein
Resource: http://phipster.org/

Genes (78):
TRIM28, SUMO2, CTNNB1, CDC23, CREBBP, STAT3, DST, POU2F1, SDHD, HOXB1, HSPA5, ELAVL1, ALB, HSPA9, HSPA4, SUMO1, CHERP, YWHAB, YWHAG, SMARCA4, SHROOM1, BPTF, VCP, CSNK2A1, SRC,
SGTA, ESR1, GLRA1, SFN, RB1, MSX2, SPTA1, BRCA1, VARS1, YWHAQ, YWHAE, MSN, EP300, GRK2, CUL3, TNNI2, PSTPIP1, APLP1, BRD9, CNDP2, EGFR, CECR2, TK1, UBD, TP73,
FN1, APP, TNNI1, UBC, MACF1, CDK2, SPTAN1, BRD2, STAT1, GRB2, HSPA8, BAG3, BRD1, BRWD3, TERF2, RBL2, TLN1, ATM, CCND1, PRPF6, TP53, SCAF8, RAD23B, CUL1, TERF1,
YWHAZ, PFAS, YWHAH
